Organism: Homo sapiens
Source: SynGO

Annotated genes (1):
- RAB21 (RAB21, member RAS oncogene family): PMID 22705394 (cultneuron, wffluo, overexpression)

Synaptic term: anterograde axonal transport
GO term: GO:0008089
